Organism: Homo sapiens
Source: GeneSigDB
Tissue: Breast
Study organism: Human
Platform: Custom cDNA Array
Source paper: PMID 16391795, Table31

Genes (65):
GPR87, CAPS2, CFC1B, SLC4A2, AQP2, BARX1, SUPT3H, NLGN3, RAD51B, ARID5B, PRKD3, SLC26A7, PRR5, PRKAG2, PTPN11, RPS3, PRMT2, POFUT3, FABP6, PJVK, HAND2, AGFG2, SLC25A24, COPS2, ERCC2,
CACNA2D3, LIFR, SLC4A9, TRDN, UBE2D3, SMOC2, RAB30, THBS3, KAT2B, LRP1, TRAK2, CIB1, ZBTB11, GSTO2, SOX30, TCERG1L, RANGAP1, ARL17A, CLTRN, ATP8A1, PISD, SOX2-OT, PAPSS1, CYBB, SMR3B,
VTI1A, POP5, LDB2, KHDRBS1, SARM1, SSTR1, IL22RA2, NMB, GALNS, TRPC5, CALCOCO2, TBC1D16, PHYH, BAZ2A, BAX

Signature: Breast_Balogh06_90genes
Table 3 Genes differentially expressed in the lobules type 1 of the parous and nulliparous women.
